GO0035095 behavioral response to nicotine
Mus musculus, miEAA, miRWalk GO mature

microRNAs (2):
mmu-miR-7b-5p, mmu-miR-324-3p
